# ZNF391 (zinc finger protein 391)

Organism: Homo sapiens
Source: ChEA3 tissue library, retina
Content: genes co-expressed with the factor in samples of this tissue

Co-expressed genes (300):
SMIM8, CRIPAK, BMS1P1, NIPSNAP3B, ZNF826P, ZBTB8A, SYT15, ATP6AP1L, RP5-994D16.11, RSPH10B2, C3orf62, TERF1, MSH5, C1orf146, AGBL2, NAA11, ADAT2, BMS1P4, ANKRD45, ABI2, XKR4, SLC5A9, HMGN5, IGSF22, ZNF761,
AKR7L, DUSP18, TMPRSS15, PDZD9, ANKRD20A4P, RP11-43F13.1, RP11-64D22.1, FAM194C, HNRNPA3P9, ZNF665, IGHVII-28-2, DNAH12, RFX2, ZNF793, ZNF891, FAM106A, ZIK1P1, NUDT6, GTF2IP7, USP26, ANKRD18DP, CHMP1B2P, FLVCR1, ACSBG2, ZBP1,
GTF2IP12, RP11-512F24.1, CFAP74, ZBTB49, TSSC2, RP11-797H7.1, PRKAR1AP1, EP400P1, RAD52, C12orf56, ASH2L, TNN, RP11-497H16.7, S100PBP, C16orf78, CNTNAP3B, IRAK1BP1, CAMKMT, RP3-449O17.1, CELA3B, ZNF677, TRIM66, ABCC13, NBPF1, PADI4,
DEFB108A, RP11-157L3.11, RP11-629F19.1, MCPH1, ZNF445, MMAA, DMP1, SAYSD1, RP11-507M3.1, SNX29P2, KCNA7, MTATP6P31, EYA3, CYP27C1, RP11-809N15.3, RP11-147I3.1, ERICH6B, ZNF431, SPIB, CDK4P1, PXYLP1, ARHGEF39, AACSP1, OR7E129P, VTCN1,
ZCCHC4, RP11-368M16.6, PABIR3, AKAP3, LINC00431, CTD-2554C21.2, AS3MT, IQANK1, HSH2D, PATE3, ALG13, CDNF, TM4SF20, FAM90A2P, USP33, CATSPERG, PILRA, RP11-308D16.2, CTB-167G5.6, HAAO, RP11-34P1.1, KLB, CDHR3, MTCO1P31, GALNTL6,
PLIN5, ANKRD44, LCN15, POTEM, RP3-468K18.7, FUT2, UCP3, DNAAF1, LPAR4, CDC20B, CTC-258N23.3, SLC15A5, AC084121.17, E2F5, ARL10, OR2T7, RP11-17M15.2, RP11-989E6.11, PGBD2, LYPD4, RP11-362F19.2, MTCYBP23, GSTM2, FAM227A, HMGB3P18,
PLA2G2F, ZNF766, MTND5P29, TRPV3, CCDC27, TRAPPC3L, SKAP1, MITD1, RPL23AP66, CLLU1, CTD-2557P19.4, ASB14, TXNDC2, USP17L15, RP11-722G7.1, RP11-147B8.4, FBXO40, RP11-346I3.2, TEX10, AC115283.1, MTND5P12, LILRA2, OR4C4P, EFHC1, BPIFA3,
KIR2DL1, ADH4, CCL22, MTND1P9, ELAPOR1, SPMIP5, ZNF566, C17orf78, PARP11, SLCO4C1, ALKBH8, ZNF621, CRIPTO, GCM1, CARD14, KCNE1, LECT2, PDE11A, GSTA9P, FPGT-TNNI3K, TRIM73, VNN3P, PLGLB1, METTL6, RP11-504P24.3,
OAZ3, BCL2L14, FBXW12, ZNF273, NFAM1, LILRA5, MTCO1P1, MTND2P15, COG6, RP11-551L14.4, NYAP2, RP11-452D2.2, PRORY, LRRD1, TRPV6, RP11-1023L17.2, ZNF527, POM121L3P, ZBTB8B, GAPT, UQCRHL, ADIPOQ, AC024560.3, RP11-12A20.7, GALR1,
SAGE4P, ZNF346, PAEP, RPL23AP82, RP11-762H8.2, ZNF519, CFP, CAPN8, NFX1, SPRR4, GRM2, HNRNPA3P5, KLF8, SLC28A2, MCEMP1, S100A7A, TMPRSS12, MTND6P15, RP11-177B4.1, NCKAP1L, TIGIT, MTND1P7, MTCO3P42, TPM4P1, METTL21EP,
KYNUP3, RP11-848G14.5, SUN5, ADGRG5, FBXL2, CES3, ABHD18, DPEP3, RPP14, PON3, FAM3B, NEK5, KLRG1, WAS, LRRC10, ZNF345, RPL21P135, OGG1, ITPRID1, FAM221A, SPATA17, HAP1, C6orf163, AC068279.3, TRIM72,
AP000705.8, WASF1P1, GABRA2, OR8J1, RP11-1113L8.7, UGT3A1, MUC4, ART4, PDE10A, RP11-24M17.5, MTCYBP12, CDC27P3, MINAR2, ZNF286B, ADAM7, ABCG5, MGAT4C, RP11-358L22.2, USP17L7, PLEKHA1, POTEI, MFAP3, ARGFXP2, FAR2P1, AP000866.1
